# carnitine palmitoyltransferase I deficiency

Organism: Danio rerio
Source: Alliance of Genome Resources disease annotations
Evidence codes: IEA electronic annotation

A lipid metabolism disorder that is characterized by impaired mitochondrial oxidation of long chain fatty acids in the liver and kidneys resulting in episodes of illness- or fasting-induced hypoketotic hypoglycemia, and has material basis in autosomal recessive inheritance of homozygous or compound heterozygous mutation in the carnitine palmitoyltransferase 1A gene (CPT1A) on chromosome 11q13.

Associated genes (4):
- cpt1a2a (carnitine palmitoyltransferase 1A 2a): implicated via orthology, IEA based on CPT1A (Hsa), Cpt1a (Mmu)
- cpt1a2b (carnitine palmitoyltransferase 1A2b): implicated via orthology, IEA based on CPT1A (Hsa), Cpt1a (Mmu)
- cpt1aa (carnitine palmitoyltransferase 1Aa (liver)): implicated via orthology, IEA based on CPT1A (Hsa), Cpt1a (Mmu)
- cpt1ab (carnitine palmitoyltransferase 1Ab (liver)): implicated via orthology, IEA based on CPT1A (Hsa), Cpt1a (Mmu)

Identifier: DOID:0090129
Synonyms: carnitine palmitoyl transferase 1A deficiency; carnitine palmitoyl transferase 1 deficiency; carnitine palmitoyltransferase 1 deficiency; Carnitine Palmitoyltransferase IA Deficiency; carnitine palmitoyl transferase IA deficiency; CARNITINE PALMITOYLTRANSFERASE TYPE I DEFICIENCY
Parent terms: is a lipid metabolism disorder; is a hypoglycemia
